# ZIC3 20872845 CHIPCHIP MESC MOUSE

Organism: Mus musculus (genes given as human orthologs)
Source: ChEA3, literature ChIP-seq library
Content: genes bound by the factor in one published ChIP-seq study

Putative targets (289):
HNRNPLL, SLC26A9, SLC7A3, GGNBP2, DLAT, STK35, AGPAT5, DMTN, FCHO2, PDLIM1, CD47, PRDM4, TRIM25, HNRNPM, EPHX2, FGF5, ITM2A, KCTD3, PHF10, H1-2, TXNIP, JMJD4, ARPP21, VIM, FBXL15,
SLC26A8, VEGFC, UPP1, CACNA2D1, G6PC2, REEP5, PAX9, PELO, SLC17A5, CASQ2, DDX25, SEMA6A, BASP1, MTERF3, CCDC38, GAD2, CD109, ARL6IP1, SF3A1, STYXL2, PDE9A, ENPP3, USP19, NDEL1, CEP70,
LRRN2, DDAH2, MYCN, JUP, ITGA9, GRM8, WIZ, TFRC, CD37, FBXO5, TGFBR3, BAMBI, KLF6, ASXL1, FAM120C, IRGM, FRS2, LDHB, FGFBP1, H1-5, CUL2, SALL4, SOX2, SDC1, CHI3L1,
CST3, OTOP1, KLF2, HCN1, ATXN3, CLTB, IL6ST, GALNT1, RNF182, SMC6, RBM14, HLF, SNURF, RNF126, ATP1B2, KAT7, HNRNPH1, WSB2, TLE4, RBBP7, LPP, ETV5, RRAGC, MACROH2A2, IRF1,
ISL1, PPP1R10, SLC43A2, LTA, DKK1, SLCO4C1, H3C10, ZFP36L1, PLK3, AEBP2, COMMD3, TRH, TIMP4, ANXA11, CORT, CCPG1, NHERF1, HOXB13, HS6ST2, SALL2, MLLT6, PORCN, AMD1P2, PDCD2, DENND2C,
HINFP, TDRD3, ADGRA2, ST6GALNAC2, SQSTM1, THPO, RPS10, OGT, ZFP57, LAMA1, RGL2, NID2, VRK1, SLIT1, UBL3, SLC5A1, AQP11, TPD52, TWSG1, RTN4RL1, STMN1, ALG13, ANKRD10, FBXO32, SMS,
SOCS2, TRIOBP, DGKA, TAGLN3, HESX1, POU5F1, DAG1, TAPBP, NOSTRIN, RMND5B, SPRED1, FZD8, LRRTM3, CD38, CHD1, ALG14, JARID2, MAX, SAMD4B, MAP4K4, KLF9, NINJ1, SLC7A7, HIVEP2, MXI1,
PDPN, PHC1, SKOR1, WIF1, KCTD12, PDGFC, ITGA1, RALGPS2, ACTN1, RHPN2, SLC6A7, SMARCD1, RAX, DLL1, NODAL, MNT, RIF1, MOV10, DCAF11, DAXX, CIDEA, IGF2BP1, ANO6, NKX2-2, KIF23,
USP29, SYNE1, GJA1, PITX1, TMEM132E, MCL1, FOXD4, BTN2A2, NEUROG3, VTI1A, TCEA1, UBE2D1, PTH2R, ZFP91, PAX6, SPRY2, CGA, NRSN1, PPP1R1A, SMAD6, CUEDC1, AGTRAP, CD248, PTCH1, SLC39A14,
SNAPC5, GRB2, DPF3, ROR1, PLIN3, SLC16A9, MMP25, LMX1B, GATAD2A, DNAJB6, ZCRB1, PKM, FRMD6, PYCR1, PEF1, MBTPS2, FRZB, GALNT12, HEXB, EMB, STC2, UHRF2, GNPNAT1, NOCT, IL17RD,
CHST2, RAP2A, EPB41L4A, RERG, P2RX5, EHMT2, FAIM, RDX, ZBTB1, PPIA, GRSF1, TBX21, SMARCE1, PGAP6, ACP6, IL17D, SLC27A2, LRRC1, LSM2, FGF23, DEPTOR, HES7, TDH, SOCS1, XRN2,
H3-3B, COLEC12, DDIT4, PCBP4, LIPH, CLYBL, EIF4B, GRPEL2, RTN4, PDHA1, THBS2, PIGT, LHX1, TDP2
